Organism: Candidozyma auris
Source: Gene Ontology annotations
Aspect: molecular function
Evidence codes: IEA electronic annotation

Genes annotated directly (1):
- CJI97_000855: enables, IEA

GO term: P-type calcium transporter activity
Enables the transfer of a solute or solutes from one side of a membrane to the other according to the reaction: ATP + H2O + Ca2+(in) = ADP + phosphate + Ca2+(out).
Identifier: GO:0005388
Synonyms: ATP-dependent calcium transmembrane transporter activity; calcium transmembrane transporter activity, phosphorylative mechanism; calcium transporting ATPase activity; calcium-transporting ATPase activity
Parent terms: is a calcium ion transmembrane transporter activity; is a P-type ion transporter activity; is a ATPase-coupled monoatomic cation transmembrane transporter activity
